Regulator (lncRNA or gene): SNHG12 (small nucleolar RNA host gene 12)
Species: Homo sapiens
Database: LncTarD

Positively regulated targets (21):
- miR-138: Non-small cell lung cancer, sponge, cell growth(-);apoptosis process(+); PMID 28872894
- MAPK1 (mitogen-activated protein kinase 1): Glioblastoma, ceRNA(miR-129-5p), chemoresistance(+); PMID 32039732
- FOXP1 (forkhead box P1): Malignant glioma, ceRNA(miR-101-3p), tumorigenesis(+); PMID 30098431
- IGF1R (insulin like growth factor 1 receptor): Osteosarcoma, ceRNA(miR-195-5p), cell proliferation(+);cell metastasis(+);cell growth(+); PMID 31743769
- SP1 (Sp1 transcription factor): Renal cell carcinoma, protein stability, cell proliferation(+);cell invasion(+);cell migration(+);cancer progression(+);chemoresistance(+); PMID 32641718
- MCL1 (MCL1 apoptosis regulator, BCL2 family member): Osteosarcoma, ceRNA(miR-320a), chemoresistance(+); PMID 30119255
- MAP3K11 (mitogen-activated protein kinase kinase kinase 11): Hepatocellular carcinoma, ceRNA(miR-199a-5p;miR-199b-5p), NF-kB signaling pathway(+);tumorigenesis(+);cell metastasis(+); PMID 28073380
- NOTCH2 (notch receptor 2): Osteosarcoma, ceRNA(miR-195-5p), tumorigenesis(+);cell metastasis(+); PMID 29229388
- WWP1 (WW domain containing E3 ubiquitin protein ligase 1): Laryngeal squamous cell carcinoma, ceRNA(miR-129-5p), cell proliferation(+);cell invasion(+);apoptosis process(-);cell viability(+); PMID 31348766
- E2F7 (E2F transcription factor 7): Glioblastoma, ceRNA(miR-129-5p), chemoresistance(+); PMID 32039732
- AMOT (angiomotin): Osteosarcoma, cell proliferation(+);cell migration(+); PMID 26486328
- CUL4B (cullin 4B): Non-small cell lung cancer, ceRNA(miR-101-3p), cell proliferation(-);cell migration(-);cell invasion(-); PMID 34002487
- SALL4 (spalt like transcription factor 4): Breast cancer, ceRNA(miR-15a-5p), cell proliferation(+);cell migration(+);cell invasion(+);apoptosis process(-); PMID 32386479
- BCL9 (BCL9 transcription coactivator): Esophagus squamous cell carcinoma, ceRNA(miR-195-5p), cancer progression(-);cell proliferation(-);cell migration(-);cell invasion(-);cell growth(-);apoptosis process(+); PMID 32086782
- IGF2 (insulin like growth factor 2): Atherosclerosis, ceRNA(miR-218-5p), cell injury(+); PMID 34313533
- SNAI2 (snail family transcriptional repressor 2): Cervical squamous cell carcinoma, transcriptional regulation, cell proliferation(+);apoptosis process(-);tumor growth(+);; PMID 31943193
- MMP13 (matrix metallopeptidase 13): Triple-receptor negative breast cancer, cell migration(+); PMID 28337281
- SOX4 (SRY-box transcription factor 4): Ovarian cancer, ceRNA(miR-129), cell proliferation(+);cell migration(+); PMID 30964158
- CDCA3 (cell division cycle associated 3): Renal cell carcinoma, transcriptional regulation, cell proliferation(+);cell invasion(+);cell migration(+);cancer progression(+);chemoresistance(+); PMID 32641718
- STAT3 (signal transducer and activator of transcription 3): Cervical cancer, ceRNA(miR-125b), cell proliferation(+);cell invasion(+);cell migration(+);cell cycle(+); PMID 30246459
- E2F1 (E2F transcription factor 1): Oral squamous cell carcinoma, ceRNA(miR-326), cancer progression(+); PMID 32506729

Negatively regulated targets (6):
- miR-424-5p: Cervical cancer, sponge, cell growth(+);cell invasion(+); PMID 29533945
- MIR195 (microRNA 195): Prostate cancer, sponge, cell proliferation(+);cell invasion(+);cell migration(+);WNT/beta-catenin signaling pathway(+); PMID 30945357
- MIR133B (microRNA 133b): Prostate cancer, sponge, tumorigenesis(+); PMID 31267540
- miR-16: Colorectal cancer, sponge, cell proliferation(+);cell invasion(+);apoptosis process(-);cell growth(+); PMID 31316616
- miR-320: Gastric cancer, sponge, cancer progression(+);cell proliferation(+);cell invasion(+); PMID 29207106
- EIF5A (eukaryotic translation initiation factor 5A): Atherosclerosis, ceRNA(miR-766-5p), cell proliferation(-);cell migration(-); PMID 34018346

Targets reported both ways (1):
- miR-181a: Lung cancer, sponse, chemoresistance(+); Non-small cell lung cancer, MAPK/SLUG signaling pathway(-);chemoresistance(+); PMID 30417217, 34670194

Targets, other relation (1):
- ELAVL1 (ELAV like RNA binding protein 1): Malignant glioma, interact with protein, cell proliferation(+);cell migration(+); PMID 30015836
